upper arm muscle
Mus musculus, Alliance of Genome Resources curated wild-type expression

Identifier: EMAPA:19107
Parent terms: is a arm muscle; part of upper arm
Child terms with annotated genes: biceps brachii (7); brachialis (2); triceps brachii (14); teres muscle (2)
Aspect: anatomical structure

Genes expressed here (101):
- Exo1 (exonuclease 1): (TS23, RNA in situ) PMID:21267068
- Tceal3 (transcription elongation factor A (SII)-like 3): (TS23, RNA in situ) PMID:21267068
- Itga7 (integrin alpha 7): (TS23, RNA in situ) PMID:21267068
- Tspan9 (tetraspanin 9): (TS23, RNA in situ) PMID:21267068
- Odr4 (odr4 GPCR localization factor homolog): (TS23, RNA in situ) PMID:21267068
- Lpar4 (lysophosphatidic acid receptor 4): (TS23, RNA in situ) PMID:21267068
- Dync1i1 (dynein cytoplasmic 1 intermediate chain 1): (TS23, RNA in situ) PMID:21267068
- Nrk (Nik related kinase): (TS23, RNA in situ) PMID:21267068
- Myh3 (myosin, heavy polypeptide 3, skeletal muscle, embryonic): (TS23, RNA in situ) PMID:21267068
- B3galt2 (UDP-Gal:betaGlcNAc beta 1,3-galactosyltransferase, polypeptide 2): (TS23, RNA in situ) PMID:21267068
- Myl4 (myosin, light polypeptide 4): (TS23, RNA in situ) PMID:21267068
- Synpo2l (synaptopodin 2-like): (TS23, RNA in situ) PMID:21267068
- Mirg (miRNA containing gene): (TS23, RNA in situ) PMID:21267068
- Ufsp1 (UFM1-specific peptidase 1): (TS23, RNA in situ) PMID:21267068
- Traf3ip3 (TRAF3 interacting protein 3): (TS23, RNA in situ) PMID:21267068
- Prune2 (prune homolog 2): (TS23, RNA in situ) PMID:21267068
- Myl3 (myosin, light polypeptide 3): (TS23, RNA in situ) PMID:21267068
- Ppm1l (protein phosphatase 1 (formerly 2C)-like): (TS23, RNA in situ) PMID:21267068
- Gfy (golgi-associated olfactory signaling regulator): (TS23, RNA in situ) PMID:21267068
- Obscn (obscurin, cytoskeletal calmodulin and titin-interacting RhoGEF): (TS23, RNA in situ) PMID:21267068
- Cdh1 (cadherin 1): (TS23, RNA in situ) PMID:21267068
- Mcu (mitochondrial calcium uniporter): (TS23, RNA in situ) PMID:21267068
- Hs6st1 (heparan sulfate 6-O-sulfotransferase 1): (TS23, RNA in situ) PMID:21267068
- Musk (muscle, skeletal, receptor tyrosine kinase): (TS23, RNA in situ) PMID:21267068
- Gjd4 (gap junction protein, delta 4): (TS23, RNA in situ) PMID:21267068
- Thbs4 (thrombospondin 4): (TS23, RNA in situ) PMID:21267068
- Chrnb1 (cholinergic receptor nicotinic beta 1 subunit): (TS23, RNA in situ) PMID:21267068
- Phlda1 (pleckstrin homology like domain, family A, member 1): (TS23, RNA in situ) PMID:21267068
- Myh7b (myosin, heavy chain 7B, cardiac muscle, beta): (TS23, RNA in situ) PMID:21267068
- Smpx (small muscle protein, X-linked): (TS23, RNA in situ) PMID:21267068
- Cd82 (CD82 antigen): (TS23, RNA in situ) PMID:21267068
- Phex (phosphate regulating endopeptidase homolog, X-linked): (TS23, RNA in situ) PMID:21267068
- Arpp21 (cyclic AMP-regulated phosphoprotein, 21): (TS23, RNA in situ) PMID:21267068
- Ahsg (alpha-2-HS-glycoprotein): (TS23, RNA in situ) PMID:21267068
- Macf1 (microtubule-actin crosslinking factor 1): (TS23, RNA in situ) PMID:21267068
- Tbc1d8 (TBC1 domain family, member 8): (TS23, RNA in situ) PMID:21267068
- Arhgap39 (Rho GTPase activating protein 39): (TS23, RNA in situ) PMID:21267068
- Adarb2 (adenosine deaminase, RNA-specific, B2): (TS23, RNA in situ) PMID:21267068
- Myom2 (myomesin 2): (TS23, RNA in situ) PMID:21267068
- Cacnb1 (calcium channel, voltage-dependent, beta 1 subunit): (TS23, RNA in situ) PMID:21267068
- Rps27l (ribosomal protein S27-like): (TS23, RNA in situ) PMID:21267068
- Ryr1 (ryanodine receptor 1, skeletal muscle): (TS23, RNA in situ) PMID:21267068
- Myl1 (myosin, light polypeptide 1): (TS23, RNA in situ) PMID:21267068
- Pdgfa (platelet derived growth factor, alpha): (TS23, RNA in situ) PMID:21267068
- Klhl31 (kelch-like 31): (TS23, RNA in situ) PMID:21267068
- Ppfia4 (protein tyrosine phosphatase, receptor type, f polypeptide (PTPRF), interacting protein (liprin), alpha 4): (TS23, RNA in situ) PMID:21267068
- Art1 (ADP-ribosyltransferase 1): (TS23, RNA in situ) PMID:21267068
- Hspb3 (heat shock protein family B (small) member 3): (TS23, RNA in situ) PMID:21267068
- Uqcrh (ubiquinol-cytochrome c reductase hinge protein): (TS23, RNA in situ) PMID:21267068
- Pacs2 (phosphofurin acidic cluster sorting protein 2): (TS23, RNA in situ) PMID:21267068
- Ttn (titin): (TS23, RNA in situ) PMID:21267068
- Zdbf2 (zinc finger, DBF-type containing 2): (TS23, RNA in situ) PMID:21267068
- Prr32 (proline rich 32): (TS23, RNA in situ) PMID:21267068
- Hspb2 (heat shock protein family B (small) member 2): (TS23, RNA in situ) PMID:21267068
- Fst (follistatin): (TS23, RNA in situ) PMID:21267068
- Itgb1bp2 (integrin beta 1 binding protein 2): (TS23, RNA in situ) PMID:21267068
- Mef2c (myocyte enhancer factor 2C): (TS23, RNA in situ) PMID:21267068
- Bin1 (bridging integrator 1): (TS23, RNA in situ) PMID:21267068
- Pnma8b (PNMA family member 8B): (TS23, RNA in situ) PMID:21267068
- Ccz1 (CCZ1 vacuolar protein trafficking and biogenesis associated): (TS23, RNA in situ) PMID:21267068
- 2310045N14Rik (RIKEN cDNA 2310045N14 gene): (TS23, RNA in situ) PMID:21267068
- Rbm20 (RNA binding motif protein 20): (TS23, RNA in situ) PMID:21267068
- Tmtc2 (transmembrane and tetratricopeptide repeat containing 2): (TS23, RNA in situ) PMID:21267068
- Klhl13 (kelch-like 13): (TS23, RNA in situ) PMID:21267068
- Ncam1 (neural cell adhesion molecule 1): (TS23, RNA in situ) PMID:21267068
- Cited1 (Cbp/p300-interacting transactivator with Glu/Asp-rich carboxy-terminal domain 1): (TS23, RNA in situ) PMID:21267068
- Fgfrl1 (fibroblast growth factor receptor-like 1): (TS23, RNA in situ) PMID:21267068
- Tnnc2 (troponin C2, fast): (TS23, RNA in situ) PMID:21267068
- Ralgps2 (Ral GEF with PH domain and SH3 binding motif 2): (TS23, RNA in situ) PMID:21267068
- Hipk3 (homeodomain interacting protein kinase 3): (TS23, RNA in situ) PMID:21267068
- Fgfr4 (fibroblast growth factor receptor 4): (TS23, RNA in situ) PMID:21267068
- Klhl40 (kelch-like 40): (TS23, RNA in situ) PMID:21267068
- Myf5 (myogenic factor 5): (TS23, RNA in situ) PMID:21267068
- Flnc (filamin C, gamma): (TS23, RNA in situ) PMID:21267068
- Mymx (myomixer, myoblast fusion factor): (TS23, RNA in situ) PMID:21267068
- Parm1 (prostate androgen-regulated mucin-like protein 1): (TS23, RNA in situ) PMID:21267068
- Lpl (lipoprotein lipase): (TS23, RNA in situ) PMID:21267068
- Rtl3 (retrotransposon Gag like 3): (TS23, RNA in situ) PMID:21267068
- Popdc2 (popeye domain containing 2): (TS23, RNA in situ) PMID:21267068
- Npnt (nephronectin): (TS23, RNA in situ) PMID:21267068
- Card6 (caspase recruitment domain family, member 6): (TS23, RNA in situ) PMID:21267068
- Igdcc4 (immunoglobulin superfamily, DCC subclass, member 4): (TS23, RNA in situ) PMID:21267068
- Mtcl1 (microtubule crosslinking factor 1): (TS23, RNA in situ) PMID:21267068
- Myo18a (myosin XVIIIA): (TS23, RNA in situ) PMID:21267068
- Scn3b (sodium channel, voltage-gated, type III, beta): (TS23, RNA in situ) PMID:21267068
- Bex2 (brain expressed X-linked 2): (TS23, RNA in situ) PMID:21267068
- Erbb3 (erb-b2 receptor tyrosine kinase 3): (TS23, RNA in situ) PMID:21267068
- Ppp1r9a (protein phosphatase 1, regulatory subunit 9A): (TS23, RNA in situ) PMID:21267068
- Kif1b (kinesin family member 1B): (TS23, RNA in situ) PMID:21267068
- Nedd4l (neural precursor cell expressed, developmentally down-regulated gene 4-like): (TS23, RNA in situ) PMID:21267068
- Mybpc1 (myosin binding protein C, slow-type): (TS23, RNA in situ) PMID:21267068
- Hdac5 (histone deacetylase 5): (TS25, RNA in situ) PMID:15990875
- Capn6 (calpain 6): (TS24, knock-in reporter) PMID:23935533
- Mustn1 (musculoskeletal, embryonic nuclear protein 1): (TS23, RNA in situ) PMID:21267068
- Nnt (nicotinamide nucleotide transhydrogenase): (TS23, RNA in situ) PMID:21267068
- Lmod3 (leiomodin 3 (fetal)): (TS23, RNA in situ) PMID:21267068
- Myh4 (myosin, heavy polypeptide 4, skeletal muscle): (TS23, RNA in situ) PMID:21267068
- Csrp3 (cysteine and glycine-rich protein 3): (TS23, RNA in situ) PMID:21267068
- Fam110d (family with sequence similarity 110, member D): (TS23, RNA in situ) PMID:21267068
- Adamtsl2 (ADAMTS-like 2): (TS23, RNA in situ) PMID:21267068
- Dcx (doublecortin): (TS23, RNA in situ) PMID:21267068

Further genes annotated to more specific terms (14):
- Ankk1 (ankyrin repeat and kinase domain containing 1)
- Ca3 (carbonic anhydrase 3)
- Ckm (creatine kinase, muscle)
- Dmd (dystrophin, muscular dystrophy)
- Hbs1l (Hbs1-like (S. cerevisiae))
- Mki67 (antigen identified by monoclonal antibody Ki 67)
- Mstn (myostatin)
- Myh1 (myosin, heavy polypeptide 1, skeletal muscle, adult)
- Myh2 (myosin, heavy polypeptide 2, skeletal muscle, adult)
- Pelo (pelota mRNA surveillance and ribosome rescue factor)
- Pitx2 (paired-like homeodomain transcription factor 2)
- Pygm (muscle glycogen phosphorylase)
- Tmem14c (transmembrane protein 14C)
- Wdpcp (WD repeat containing planar cell polarity effector)
